iModulon: Anr-3 iModulon
Species: Pseudomonas aeruginosa PAO1
Database: iModulonDB, dataset precise411
Regulator: Dnr or NarL
Function: Nitrate reductases
Category: Amino Acid and Nucleotide Biosynthesis
Overlap with the known regulon: precision 80%, recall 32%
Method: independent component analysis of an RNA expression compendium
Expression variance explained: 0.27%

Member genes:
- nirN (PA0509): cytochrome C [Energy production and conversion]
- PA0510: uroporphyrin-III C-methyltransferase [Coenzyme transport and metabolism]
- moaA1 (PA3870): molybdenum cofactor biosynthesis protein A [Coenzyme transport and metabolism]
- PA3871: PpiC-type peptidyl-prolyl cis-trans isomerase [Post-translational modification, protein turnover,and chaperones]
- narI (PA3872): respiratory nitrate reductase subunit gamma [Energy production and conversion]
- narJ (PA3873): respiratory nitrate reductase subunit delta [Energy production and conversion]
- narH (PA3874): respiratory nitrate reductase subunit beta [Energy production and conversion]
- narG (PA3875): respiratory nitrate reductase subunit alpha [Energy production and conversion]
- narK2 (PA3876): nitrite extrusion protein 2 [Inorganic ion transport and metabolism]
- moeA1 (PA3914): molybdenum cofactor biosynthesis protein A [Coenzyme transport and metabolism]
